Set: APRT
Species: Homo sapiens
Database: Harmonizome dataset Pathway Commons Protein-Protein Interactions
Description: adenine phosphoribosyltransferase. Adenine phosphoribosyltransferase belongs to the purine/pyrimidine phosphoribosyltransferase family. A conserved feature of this gene is the distribution of CpG dinucleotides. This enzyme catalyzes the formation of AMP and inorganic pyrophosphate from adenine and 5-phosphoribosyl-1-pyrophosphate (PRPP). It also produces adenine as a by-product of the polyamine biosynthesis pathway. A homozygous deficiency in this enzyme causes 2,8-dihydroxyadenine urolithiasis. Two transcript variants encoding different isoforms have been found for this gene. [provided by RefSeq, Jul 2008] (NCBI Entrez Gene Database, 353)
Link: http://www.ncbi.nlm.nih.gov/gene/353
Set type: interacting protein
Association: protein-protein associations from low-throughput or high-throughput protein-protein interaction data
Measurement: association by data aggregation

Genes (631):
ABCC3, ABCE1, ABHD16A, ACAT1, ACER3, ACO2, ACP1, ACSM3, ACTC1, ACTG1, ACTG2, ACTR2, ACTR3, ADAMTSL4, AGFG1, AGR2, AIFM1, AIMP2, AK2, AKR7A2, ALDH18A1, ALDOA, ALYREF, ANKHD1, ANKRD17,
ANP32B, ANXA1, ANXA2, ANXA6, AP2B1, AP2M1, AP2S1, APOE, APP, ARAF, ARCN1, ARF5, ARL2, ARPC4, ASNS, ASS1, ATAD3A, ATP5F1B, ATP5F1C, ATP5ME, ATP5PO, ATXN2L, BLVRB, BOLA2, BUB3,
BYSL, CAB39L, CACYBP, CAD, CAPN1, CAPN5, CAPNS1, CAPRIN1, CAPZA1, CAPZB, CBL, CBX3, CCAR1, CCT2, CCT3, CCT4, CCT5, CCT6A, CCT7, CCT8, CD2AP, CDK1, CFL1, CHCHD3, CHD4,
CHMP2A, CHMP4B, CIRBP, CKAP4, CKB, CLIC1, CLTA, CLTC, CNBP, CNOT1, COASY, COPA, CPSF7, CRKL, CSE1L, CSNK1A1, CSNK2B, CTSB, CTSD, CTSH, CUTA, DARS1, DAZAP1, DBN1, DDOST,
DDX1, DDX17, DDX18, DDX21, DDX39B, DDX3X, DDX42, DDX47, DDX5, DECR1, DES, DHX15, DHX16, DHX30, DIAPH1, DIMT1, DNAJC7, DNM2, DNMT1, DRG1, DYNC1H1, EBNA1BP2, EDC4, EEF1B2, EEF1D,
EEF1E1, EEF1G, EEF2, EFTUD2, EIF2A, EIF2S1, EIF3A, EIF3B, EIF3C, EIF3D, EIF3E, EIF3I, EIF3K, EIF3L, EIF4A1, EIF4A3, EIF4E, EIF4G1, EIF4G2, EIF4H, ELAVL1, ELP6, EMD, ENO1, EPRS1,
EPS15L1, ERLIN1, ESD, ESYT1, ETF1, EXOC3, FARSB, FASN, FBL, FBXO32, FCGBP, FERMT3, FKBP4, FLNA, FLNB, FLNC, FN1, FSCN1, FTSJ1, FUBP1, FUBP3, FUS, G3BP1, GABARAP, GALK1,
GANAB, GAPDH, GART, GCN1, GH1, GLRX3, GMPS, GNAI3, GNB1L, GOLGA7, GP1BB, GRB2, GSTK1, GSTP1, GTF2B, H1-10, H1-4, H1-5, H2BC13, H3-4, H4C6, HADHA, HBA2, HBE1, HBG1,
HBG2, HBZ, HEATR1, HECW2, HIP1, HIP1R, HK2, HMGA1, HMGB1, HMGB2, HNRNPA0, HNRNPA1, HNRNPA2B1, HNRNPA3, HNRNPAB, HNRNPC, HNRNPD, HNRNPDL, HNRNPF, HNRNPH1, HNRNPH3, HNRNPK, HNRNPL, HNRNPM, HNRNPR,
HNRNPU, HP1BP3, HPRT1, HSD17B10, HSD17B3, HSP90AA1, HSP90AB1, HSPA1B, HSPA5, HSPA8, HSPA9, HSPB1, HSPD1, HSPE1, IARS1, IGF2BP1, IGF2BP2, IGF2R, IGHG1, IGKC, IKBKE, IKBKG, IL20RA, ILF3, IMMT,
INPPL1, IPO5, IPO7, IQGAP1, IST1, ITGA4, ITGA5, ITGB1, ITSN2, KHSRP, KIDINS220, KIF2C, KPNA2, KPNB1, KRT1, KRT10, KRT16, KRT18, KRT19, KRT2, KRT6A, KRT8, KRT9, LARP1, LARS1,
LDHA, LDHB, LGALS1, LGALS4, LMNA, LMNB1, LONP1, LRPPRC, LRRC59, LSM3, LYPLA1, LYPLA2, MACF1, MACROD1, MACROH2A1, MAP2K6, MAP4, MAPK1, MAPRE1, MARS1, MATR3, MBNL1, MCC, MCM2, MCM3,
MCM4, MCM5, MCM6, MCM7, MDH2, MDN1, MEMO1, MIF, MLH1, MRPL19, MRPL43, MRPS23, MRTO4, MSN, MTHFD1, MTREX, MUC2, MYBBP1A, MYH10, MYL4, MYL6, MYO18A, NAA15, NAA38, NACA,
NAPA, NAT10, NCF4, NDFIP2, NDRG1, NDUFA2, NDUFS1, NDUFS3, NDUFS8, NONO, NOP56, NPM1, NQO1, NRF1, NSUN2, NT5C3B, NTPCR, NUCLEOLIN, NUDC, NUDT21, NUP155, NUP205, NUP210, NUP214, NUP93,
PABPC1, PABPC4, PAFAH1B3, PARP1, PARP12, PARVA, PCBP1, PCBP2, PCM1, PCMT1, PDCD10, PDCD6, PDCD6IP, PDHA1, PES1, PFDN2, PFKL, PFKP, PFN1, PGAM5, PHB1, PHB2, PHF5A, PHGDH, PI4KA,
PICALM, PIK3R2, PIN1, PKM, PLEC, PLPP2, PMS2, PMVK, PNP, PPA1, PPIA, PPID, PPIH, PPIL1, PPP1CA, PPP1CB, PPP1CC, PPP2R1A, PPT1, PRDX1, PRDX2, PRDX3, PRDX6, PRKDC, PRMT1,
PRMT5, PRPF3, PRPF8, PRRC2C, PSMA1, PSMA3, PSMA4, PSMA5, PSMA6, PSMA7, PSMB1, PSMB2, PSMB6, PSMC5, PSMC6, PSMD11, PSMD12, PSMD13, PSMD2, PSMD9, PSME3, PTBP1, PTGDS, PTGES3, PTP4A2,
PTPN11, PTPN23, PTPRH, PUM1, PYCR1, QARS, QKI, RAB10, RAB35, RAB5C, RAC2, RACK1, RAD23B, RALY, RAN, RANBP1, RAP1B, RAPGEFL1, RARS1, RAVER1, RBM14, RBM3, RBM4, RBMX, RCC2,
RFC4, RPA1, RPL10, RPL10A, RPL11, RPL12, RPL13, RPL14, RPL15, RPL17, RPL18, RPL18A, RPL19, RPL22, RPL23, RPL23A, RPL26, RPL27A, RPL28, RPL30, RPL31, RPL32, RPL35, RPL36, RPL38,
RPL4, RPL5, RPL6, RPL7, RPL7A, RPL8, RPLP0, RPN1, RPS10, RPS11, RPS13, RPS14, RPS15A, RPS16, RPS18, RPS19, RPS2, RPS20, RPS21, RPS23, RPS25, RPS26, RPS27, RPS28, RPS3,
RPS3A, RPS4X, RPS5, RPS6, RPS8, RPS9, RPSA, RRBP1, RSL1D1, S100A7, S100A8, SAR1B, SART3, SCAP, SCRIB, SDCBP, SDHA, SDHB, SEC24C, SEC31A, SEC61A1, SEC61B, SELENBP1, SEPTIN7, SERPINF1,
SF1, SF3B3, SFPQ, SLC25A23, SLC25A5, SLC2A1, SLIRP, SMARCA4, SMARCA5, SND1, SNRNP200, SNRNP70, SNRPA1, SNRPD1, SNRPD2, SNRPF, SNU13, SNX3, SPTAN1, SPTBN1, SQSTM1, SRI, SRM, SRP14, SRP9,
SRSF1, SRSF6, SRSF9, SSRP1, STAP2, STAT5B, STIP1, STMN1, STOM, STON2, SYK, SYNCRIP, TAGLN, TAGLN2, TARDBP, TARS1, TBC1D15, TCERG1, TCP1, TFAM, TFRC, TIA1, TIAL1, TLN1, TMPO,
TMSB4X, TNPO1, TOMM34, TOP1, TOP2A, TPR, TPRG1L, TRAF6, TRAP1, TRIM23, TRIM28, TTC9C, TTLL12, TUBB, TUBB4B, TUBB6, TUFM, TXN, TXN2, TYMS, U2AF2, UBAP2L, UBC, UBE2M, UBL5,
UCK2, UMPS, UPF1, UTP18, VAMP8, VARS1, VASP, VCAM1, VCL, VCP, VDAC1, VDAC2, VHL, VIM, VPS35, VPS51, VTA1, WDR36, XPO5, XRCC5, XRCC6, YARS1, YBX1, YES1, YTHDF2,
YWHAB, YWHAE, YWHAG, YWHAZ, ZER1, ZYX
